abnormal sympathetic neuron physiology
Mus musculus, Mouse Genome Informatics, Mammalian Phenotype annotations of single-gene genotypes

any functional anomaly of any of the neurons of the part of the autonomic nervous system that innervates smooth muscle, cardiac muscle and glands and mediates the body's response to stressful situations

Identifier: MP:0009253
Parent terms: is a abnormal sympathetic nervous system physiology; is a abnormal sensory neuron physiology

Genes whose perturbation gives this phenotype (3):
- Ffar3 (free fatty acid receptor 3): Ffar3<tm1Gzt>/Ffar3<tm1Gzt> PMID:21518883
- Maged1 (MAGE family member D1): Maged1<tm1.1Urfm>/Maged1<tm1.1Urfm> PMID:18772898
- Pirt (phosphoinositide-interacting regulator of transient receptor potential channels): Pirt<tm1Xzd>/Pirt<tm1Xzd> PMID:18455988
